SJSA-1
Homo sapiens, Harmonizome dataset Sanger Dependency Map Cancer Cell Line Proteomics

cell line derived from Osteosarcoma Tumour (Cell Model Passports, SIDM01112)

Link: https://cellmodelpassports.sanger.ac.uk/passports/SIDM01112
Set type: cell line
Association: gene-cell line associations by differential expression of genes across cell lines
Measurement: protein expression by mass spectrometry

Higher abundance (100):
- FN1 (fibronectin 1)
- STX12 (syntaxin 12)
- PEPD (peptidase D)
- NYAP1 (neuronal tyrosine phosphorylated phosphoinositide-3-kinase adaptor 1)
- PIP4K2C (phosphatidylinositol-5-phosphate 4-kinase type 2 gamma)
- TNFRSF10B (TNF receptor superfamily member 10b)
- ANXA5 (annexin A5)
- KLC2 (kinesin light chain 2)
- CTTN (cortactin)
- CRBN (cereblon)
- TMX3 (thioredoxin related transmembrane protein 3)
- RPS3P1 (ribosomal protein S3 pseudogene 1)
- SIKE1 (suppressor of IKBKE 1)
- DNAAF10 (dynein axonemal assembly factor 10)
- CDC42 (cell division cycle 42)
- TSFM (Ts translation elongation factor, mitochondrial)
- RAB34 (RAB34, member RAS oncogene family)
- PDLIM7 (PDZ and LIM domain 7)
- ARGLU1 (arginine and glutamate rich 1)
- PFKP (phosphofructokinase, platelet)
- IGF2R (insulin like growth factor 2 receptor)
- CFL1 (cofilin 1)
- CAP2 (cyclase associated actin cytoskeleton regulatory protein 2)
- UBLCP1 (ubiquitin like domain containing CTD phosphatase 1)
- GPSM1 (G protein signaling modulator 1)
- KDM3B (lysine demethylase 3B)
- TXLNA (taxilin alpha)
- SLC7A3 (solute carrier family 7 member 3)
- POLR3A (RNA polymerase III subunit A)
- LOC101060177
- LUZP1 (leucine zipper protein 1)
- TRIT1 (tRNA isopentenyltransferase 1)
- DTNBP1 (dystrobrevin binding protein 1)
- CCDC33 (coiled-coil domain containing 33)
- LRRC20 (leucine rich repeat containing 20)
- KIF5B (kinesin family member 5B)
- UXT (ubiquitously expressed prefoldin like chaperone)
- PRKAR1A (protein kinase cAMP-dependent type I regulatory subunit alpha)
- KANK2 (KN motif and ankyrin repeat domains 2)
- CD248 (CD248 molecule)
- PALLD (palladin, cytoskeletal associated protein)
- PPL (periplakin)
- SYDE1 (synapse defective Rho GTPase activating protein 1)
- PFKM (phosphofructokinase, muscle)
- MRPS6 (mitochondrial ribosomal protein S6)
- BTN2A1 (butyrophilin subfamily 2 member A1)
- DR1 (down-regulator of transcription 1)
- NOP53 (NOP53 ribosome biogenesis factor)
- PPFIA1 (PPFI scaffold protein A1)
- ZC3H7A (zinc finger CCCH-type containing 7A)
- UBAC2 (UBA domain containing 2)
- TUBB6 (tubulin beta 6 class V)
- LAMC1 (laminin subunit gamma 1)
- TSSC4 (tumor suppressing subtransferable candidate 4)
- PDLIM5 (PDZ and LIM domain 5)
- PDLIM4 (PDZ and LIM domain 4)
- GPR45 (G protein-coupled receptor 45)
- LIMS1 (LIM zinc finger domain containing 1)
- RELA (RELA proto-oncogene, NF-kB subunit)
- RAPGEF2 (Rap guanine nucleotide exchange factor 2)
- CDK4 (cyclin dependent kinase 4)
- ZCCHC3 (zinc finger CCHC-type containing 3)
- ITGAV (integrin subunit alpha V)
- DCTN2 (dynactin subunit 2)
- ARPC1A (actin related protein 2/3 complex subunit 1A)
- CNN2 (calponin 2)
- APPL2 (adaptor protein, phosphotyrosine interacting with PH domain and leucine zipper 2)
- ITGB3 (integrin subunit beta 3)
- OS9 (OS9 endoplasmic reticulum lectin)
- CASP7 (caspase 7)
- TGFB1I1 (transforming growth factor beta 1 induced transcript 1)
- LTA4H (leukotriene A4 hydrolase)
- HGS (hepatocyte growth factor-regulated tyrosine kinase substrate)
- RPAP1 (RNA polymerase II associated protein 1)
- ULBP2 (UL16 binding protein 2)
- GAK (cyclin G associated kinase)
- SEC24B (SEC24 homolog B, COPII component)
- TM9SF2 (transmembrane 9 superfamily member 2)
- SLC25A10 (solute carrier family 25 member 10)
- MAPK15 (mitogen-activated protein kinase 15)
- SPAG9 (sperm associated antigen 9)
- GFPT2 (glutamine--fructose-6-phosphate transaminase 2)
- TPM4 (tropomyosin 4)
- GEMIN4 (gem nuclear organelle associated protein 4)
- RPGRIP1L (RPGRIP1 like)
- HPGD (15-hydroxyprostaglandin dehydrogenase)
- CNN3 (calponin 3)
- FADD (Fas associated via death domain)
- B4GALNT1 (beta-1,4-N-acetyl-galactosaminyltransferase 1)
- CDH26 (cadherin 26)
- RBBP5 (RB binding protein 5, histone lysine methyltransferase complex subunit)
- LPP (LIM domain containing preferred translocation partner in lipoma)
- RNASE2 (ribonuclease A family member 2)
- CDC42EP4 (CDC42 effector protein 4)
- SMAD3 (SMAD family member 3)
- VCL (vinculin)
- LAMB1 (laminin subunit beta 1)
- CEP78 (centrosomal protein 78)
- ILK (integrin linked kinase)
- AP4S1 (adaptor related protein complex 4 subunit sigma 1)

Lower abundance (97):
IL18 TBC1D23 DTNA SMARCD1 CLEC11A PPIL2 LRRC1 PTCD3 TRAP1 BOD1L1 GTSE1 ZC3H13 NELFA NDUFB4 HOXD3 BLOC1S3 EXOSC7 NDUFB10 SCO1 ACY1 PHF3 MRPS7 MRPS31 VPS11 TK2
NDUFA5 MPHOSPH8 SATB2 MRPS23 NDUFB5 LARS2 FOXA1 B4GALT1 C1D FAM162A PARN ZNF692 FASTKD4 SF3B5 TMEM100 ACAT1 SCUBE1 HDAC2 CHD5 ALDH18A1 MLH1 TMEM33 SSBP1 IBA57 PGAM5
DHODH LETM1 EXOSC6 LIG3 CASP2 SUPT7L MRPL37 AKAP17A APBB1IP GFER NELFB MRPS17 GTF3C4 TAF6 NEDE MRPS15 NFS1 KAT7 NDUFS5 GAR1 FAM8A1 HAX1 RAB35 VPS72 TIMM44
DLAT TOMM22 NKRF RMND1 WDR33 COQ3 PYCR1 THEM4 NIPSNAP1 DKC1 MVK WIZ LOC105376171 TIMM9 CNOT4 WDR12 MED21 MRPS18B PDS5A AIRIM ALG2 NDUFB1
